CD19+ B CELLS
Homo sapiens, Enrichr library ARCHS4 Tissues

Set type: genes most highly and specifically expressed in a cell line or tissue across uniformly processed public RNA-seq samples
Resource: http://amp.pharm.mssm.edu/archs4

Genes (2316):
AANAT, ABCA11P, ABCA12, ABCA7, ABCB4, ABCD2, ABHD16B, ABHD17AP3, ABHD17AP4, ABHD17AP5, ABI3, ABT1P1, ACCS, ACER2, ACKR5, ACP4, ACP5, ACRBP, ACSL5, ACSM1, ACSM6, ACTG1P10, ACTG1P14, ACTG1P22, ACTG1P3,
ACTL10, ACTR3BP4, ACTR5, ACY3, ADAM19, ADAM20, ADAM20P1, ADAM28, ADAM8, ADAMDEC1, ADAMTS7P4, ADCK2, ADCK5, ADCY7, ADGB, ADGRF3, ADGRG5, ADORA2A, ADPRH, AFF2, AFF3, AGAP5, AGRP, AHCYP5, AICDA,
AIG1P1, AIM2, AK3P5, AKAP13, AKAP3, AKNA, AKR7A2P1, ALG10, ALG3P1, ALKAL2, ALMS1, ALOX12, ALOX12P1, ALOX5, ALOX5AP, AMBRA1, AMDHD2, AMER1, AMIGO3, AMZ1, ANGPTL1, ANGPTL6, ANGPTL7, ANKAR, ANKMY1,
ANKRD18DP, ANKRD18EP, ANKRD26P3, ANKRD26P4, ANKRD30BL, ANKRD33B, ANKRD36BP2, ANKRD44, ANKRD61, ANO9, ANTXRLP1, ANXA2R, AP1B1P1, APBB1IP, APLF, APOC4, APOL3, ARAP2, ARF1P2, ARG1, ARGFX, ARGFXP1, ARHGAP15, ARHGAP19, ARHGAP24,
ARHGAP25, ARHGAP27, ARHGAP30, ARHGAP4, ARHGAP45, ARHGAP9, ARHGEF18, ARL11, ARL13A, ARL4AP1, ARMC3, ARR3, ARRDC2, ARRDC5, ART2P, ASB14, ASB2, ASB4, ASB7, ASH2LP1, ASPHD2, ASS1P1, ATAD2B, ATM, ATOSA,
ATP10D, ATP11B, ATP13A4, ATP1B1P1, ATP2A1, ATP2A3, ATP5F1AP10, ATP5MC2P3, ATP5MFP1, ATP5MFP6, ATP5PDP4, ATP6V0E1P1, ATP6V1E2, ATP6V1G1P4, ATP6V1G1P6, ATP8A1, ATP8A2P2, ATR, ATRIP, AURKAP1, AVPR2, B3GALT4, B4GALNT2, BACH2, BANF1P4,
BANK1, BCAS2P2, BCAS4, BCL2, BCL2A1, BCL2L11, BCL7A, BEND3P1, BEND4, BEND5, BEST4, BFSP2, BHLHA15, BIK, BIRC3, BIRC6, BLACE, BLK, BLM, BLNK, BLOC1S5-TXNDC5, BMF, BMP2K, BMP2KL, BMP3,
BMP6, BMS1P17, BNIP3P10, BNIP3P11, BNIP3P24, BNIP3P25, BNIP3P26, BNIP3P29, BNIP3P4, BNIP3P40, BNIP3P41, BNIP3P42, BNIP3P8, BORCS6, BPIFA3, BPIFB9P, BRCC3P1, BRD7P4, BRI3BPP1, BRI3P1, BTAF1, BTBD18, BTBD6P1, BTF3P12, BTG2,
BTK, BTLA, BTN1A1, BTN2A2, BTN3A3, BTNL2, BUD13P1, C1DP5, C1GALT1P1, C1QBPP2, C1QTNF3-AMACR, CA15P1, CALR4P, CAMP, CAP2P1, CAPN14, CAPN3, CARD11, CARMIL2, CARMIL3, CARNS1, CATSPERH, CBFA2T3, CBLN3, CBX3P2,
CBX3P3, CBX3P4, CBX4, CBX5P1, CBX7, CBY3, CC2D2B, CCDC102A, CCDC134, CCDC141, CCDC150P1, CCDC17, CCDC18, CCDC183, CCDC187, CCDC191, CCDC69, CCDC7, CCDC78, CCDC88C, CCL17, CCNB2P1, CCNL2P1, CCR6, CCR7,
CCR9, CCSER1, CCT4P2, CD180, CD19, CD1A, CD1C, CD1D, CD200R1, CD22, CD247, CD27, CD37, CD38, CD40, CD48, CD52, CD53, CD5L, CD69, CD70, CD72, CD74, CD79A, CD79B,
CD80, CD83, CD84, CD86, CDC42EP3P1, CDC42P5, CDCA4P1, CDCA4P4, CDCA7L, CDH12P2, CDK13, CDK14, CDK4P1, CDKN1B, CDY4P, CDYL2, CEACAM21, CENPUP2, CEP120, CEP128, CEP131, CEP192, CEP295NL, CEP72, CEP85L,
CETP, CFAP44, CHAD, CHCHD4P5, CHI3L2, CHIC1, CHIT1, CHMP4BP1, CHMP7, CHODL, CHRNA2, CHRNG, CHST15, CIAO2AP2, CICP14, CICP22, CICP3, CIITA, CIMAP1A, CIR1P2, CKMT2, CLCF1, CLCN4, CLDN20, CLEC17A,
CLEC1B, CLEC2D, CLECL1, CLK3P2, CLPB, CLUHP3, CMAHP, CNN2P9, CNN3P1, CNR1, CNR2, CNTF, CNTRL, COBLL1, COCH, COL10A1, COL19A1, COL4A3, COL4A4, COQ10BP2, CORO1A, COX5BP3, COX6B1P5, COX6CP1, COX6CP14,
COX6CP17, CPNE5, CR1, CR2, CRB2, CRIP3, CRIPTOP5, CRIPTOP6, CRYBA1, CRYBG2, CRYZP1, CSF2RB, CSK, CSKMT, CSNK1G2P1, CTAGE6, CTAGE7P, CTAGE9, CTBP2P4, CTBP2P6, CTC1, CTHRC1P1, CTSH, CUBNP2, CUL9,
CXCR4, CXCR5, CXCR6, CYB561A3, CYBB, CYCSP11, CYCSP2, CYCSP23, CYCSP29, CYCSP38, CYCSP40, CYFIP2, CYP26C1, CYP2D6, CYP2T1P, CYP2U1, CYRIA, CYTH1, CYTH4, CYTIP, DAPP1, DCAF13P1, DCAF13P3, DCAF15, DCDC2B,
DCHS2, DDI1, DDI2, DDTP1, DDX11L1, DDX11L10, DDX11L9, DDX12P, DDX18P1, DDX18P5, DDX53, DDX55P1, DEF6, DEFB122, DENND11, DENND1B, DENND1C, DENND2D, DENND3, DENND4A, DEPDC5, DERL3, DGKD, DGKQ, DIRC3,
DMRT1, DMXL1, DNAH1, DNAH12, DNAH8, DNAJC19P5, DND1P1, DNHD1, DNM1P38, DNM1P47, DNMT3L, DOC2GP, DOCK10, DOCK11, DOCK2, DOCK8, DOK3, DOK7, DOP1A, DPEP2, DPF3, DPPA2P1, DPRXP1, DPRXP3, DRC10,
DTHD1, DTX1, DTX2P1, DTX4, DUS2, DUSP2, DUSP22, DUTP1, DUTP2, DUTP7, DUX4L50, DYNLT2, E2F5, EAF2, EBF1, EBI3, EBLN2, ECEL1P3, EDDM3CP, EDEM1, EEF1A1P3, EEF1A1P32, EEF1DP7, EFCAB13, EGLN3P1,
EHBP1L1, EHD3, EID3, EIF1AXP2, EIF2AK3, EIF2S2P5, EIF4BP5, EIF4EBP1P1, EIF4EP1, EIF5AP3, ELAPOR2, ELF4, ELL3, ELOA2, ELOA3BP, ELOA3DP, ELOA3P, ELOCP19, ELOCP31, EMB, EMBP1, EML6, ENAM, ENPP3, ENPP7,
EPB42, EPC2, EPSTI1, ERAP2, ERCC6L2, ERMN, ERP27, ERVFRD-1, ERVW-1, ESPNL, ESR1, ESR2, ETS1, EVI2A, EVI2B, FABP7P1, FAM106C, FAM111B, FAM13B, FAM167A, FAM169A, FAM177B, FAM185A, FAM185BP, FAM186B,
FAM204BP, FAM204CP, FAM217A, FAM30C, FAM3C2P, FAM43A, FAM53B, FAM78A, FAM81A, FAM86MP, FANCA, FANCB, FANCM, FARS2, FBXL13, FBXL14, FBXL22, FBXO10, FBXO41, FBXW4P1, FCER2, FCF1P1, FCF1P5, FCF1P7, FCGR2B,
FCGR2C, FCHO1, FCHSD1, FCHSD2, FCMR, FCRL1, FCRL2, FCRL3, FCRL4, FCRL5, FCRLA, FCRLB, FDCSP, FDPSP4, FDPSP7, FDX1P1, FERMT3, FEZF2, FGD2, FGD3, FLI1, FMNL3, FNDC9, FNTAP2, FOXD4L4,
FOXD4L5, FOXO1, FOXO3B, FRAT1, FREM3, FRG1KP, FSCN2, FTH1P24, FTH1P25, FTLP8, FTOP1, FUT7, GABRR2, GAGE1, GALNT14, GALR2, GAPDHP39, GAPDHP42, GAPDHP47, GAPDHP49, GAPDHS, GAPT, GCNT1P1, GCNT2P1, GCNT7,
GCOM1, GCSAM, GDF7, GEN1, GFI1, GGA2, GGNBP1, GH1, GHRL, GJA1P1, GJB7, GLI4, GLRA3, GLRX5, GLYATL1, GLYATL1B, GLYATL1P1, GLYATL1P4, GLYCTK, GMIP, GNA13, GNGT2, GNRHR, GNRHR2P1, GOLGA2P11,
GOLGA2P5, GOLGA8VP, GOLM2P1, GPR132, GPR15, GPR151, GPR152, GPR160, GPR174, GPR18, GPR183, GPR21, GPR25, GPR34, GPR52, GPR55, GPR65, GPR75, GPR79P, GPRASP3P1, GPRC5D, GPSM3, GRAMD4, GRAP, GRAP2,
GRAPL, GRID2IP, GRIN3A, GRK2, GRK3, GRK6, GSAP, GSX2, GTF3AP2, GTSF1L, GUSBP4, GUSBP9, GVINP1, GYPE, H1-12P, H1-2, H1-3, H1-4, H1-5, H2AC10P, H2AC11, H2AC12, H2AC13, H2AC14, H2AC15,
H2AC16, H2AC17, H2AC18, H2AC19, H2AC20, H2AC21, H2AC4, H2AC6, H2AC7, H2AC8, H2AC9P, H2AZP6, H2BC10, H2BC11, H2BC12, H2BC12L, H2BC13, H2BC14, H2BC15, H2BC16P, H2BC17, H2BC18, H2BC20P, H2BC21, H2BC27P,
H2BC3, H2BC4, H2BC5, H2BC6, H2BC7, H2BC8, H2BC9, H2BP2, H3-7, H3C1, H3C10, H3C11, H3C12, H3C13, H3C14, H3C15, H3C2, H3C3, H3C4, H3C7, H3C8, H4C1, H4C10P, H4C11, H4C13,
H4C14, H4C16, H4C2, H4C4, H4C5, H4C6, H4C8, H4C9, HAGHL, HASPIN, HCG27, HCG4P11, HCG4P5, HCG4P7, HCLS1, HCRTR1, HDAC9, HELQ, HEPHL1, HEXIM2, HHEX, HIF1AP1, HIP1R, HIVEP2, HLA-DMA,
HLA-DMB, HLA-DOA, HLA-DOB, HLA-DPA1, HLA-DPA2, HLA-DPB1, HLA-DPB2, HLA-DQA1, HLA-DQB1, HLA-DQB2, HLA-DRA, HLA-DRB1, HLA-DRB3, HLA-DRB6, HLA-DRB9, HLA-F, HLA-Z, HMGA1P2, HMGB1P14, HMGB1P21, HMGB1P23, HMGB3P14, HMGB3P21, HMGB3P4, HMGB3P9,
HMGN1P12, HMGN1P2, HMGN1P36, HMGN1P7, HMGN1P8, HMGN2P20, HMGN2P28, HMGN2P35, HMGN2P38, HMHB1, HNRNPA1P49, HNRNPA1P68, HNRNPA1P70, HNRNPA1P76, HNRNPA3P15, HNRNPA3P9, HNRNPMP1, HNRNPRP1, HORMAD1, HOXC4, HPS6, HRK, HRNR, HSBP1P1, HSF5,
HSH2D, HSPA8P15, HSPA8P19, HSPA8P3, HSPE1P13, HSPE1P26, HSPE1P27, HSPE1P28, HTR1DP1, HTR2B, HTR3A, HTR5BP, HTRA4, HUS1B, HVCN1, ICOSLG, IFIH1, IFNK, IFNLR1, IFT70B, IGFL3, IGHA1, IGHA2, IGHD, IGHE,
IGHEP2, IGHG1, IGHG2, IGHG3, IGHG4, IGHGP, IGHJ3P, IGHJ4, IGHJ5, IGHM, IGHV1-17, IGHV1-18, IGHV1-2, IGHV1-24, IGHV1-3, IGHV1-45, IGHV1-46, IGHV1-58, IGHV1-67, IGHV1-69, IGHV1-69-2, IGHV1OR15-1, IGHV1OR15-2, IGHV1OR15-4, IGHV1OR15-9,
IGHV1OR16-1, IGHV2-26, IGHV2-5, IGHV2-70, IGHV3-11, IGHV3-13, IGHV3-15, IGHV3-19, IGHV3-20, IGHV3-21, IGHV3-22, IGHV3-23, IGHV3-29, IGHV3-30, IGHV3-33, IGHV3-35, IGHV3-38, IGHV3-41, IGHV3-43, IGHV3-47, IGHV3-48, IGHV3-49, IGHV3-52, IGHV3-53, IGHV3-6,
IGHV3-60, IGHV3-62, IGHV3-64, IGHV3-66, IGHV3-7, IGHV3-71, IGHV3-72, IGHV3-73, IGHV3-74, IGHV3-75, IGHV3-79, IGHV3OR15-7, IGHV3OR16-12, IGHV3OR16-8, IGHV3OR16-9, IGHV4-28, IGHV4-31, IGHV4-34, IGHV4-39, IGHV4-4, IGHV4-55, IGHV4-59, IGHV4-61, IGHV5-51, IGHV5-78,
IGHV6-1, IGHV7-27, IGHV7-34-1, IGHV7-81, IGHVII-31-1, IGKC, IGKJ1, IGKJ2, IGKJ3, IGKJ4, IGKJ5, IGKV1-12, IGKV1-13, IGKV1-16, IGKV1-17, IGKV1-27, IGKV1-33, IGKV1-37, IGKV1-39, IGKV1-5, IGKV1-6, IGKV1-8, IGKV1-9, IGKV1D-12, IGKV1D-13,
IGKV1D-16, IGKV1D-17, IGKV1D-33, IGKV1D-35, IGKV1D-37, IGKV1D-39, IGKV1D-42, IGKV1D-43, IGKV1D-8, IGKV1OR-2, IGKV1OR10-1, IGKV1OR2-108, IGKV1OR2-6, IGKV1OR22-1, IGKV2-18, IGKV2-24, IGKV2-26, IGKV2-28, IGKV2-29, IGKV2-30, IGKV2-4, IGKV2-40, IGKV2D-18, IGKV2D-24, IGKV2D-26,
IGKV2D-28, IGKV2D-29, IGKV2D-30, IGKV2D-40, IGKV2OR2-2, IGKV3-11, IGKV3-15, IGKV3-20, IGKV3-7, IGKV3D-11, IGKV3D-15, IGKV3D-20, IGKV3D-7, IGKV3OR2-268, IGKV4-1, IGKV5-2, IGKV6-21, IGKV6D-21, IGKV7-3, IGLC1, IGLC2, IGLC3, IGLC4, IGLC5, IGLC6,
IGLC7, IGLJ1, IGLJ2, IGLJ3, IGLL3P, IGLL5, IGLV1-36, IGLV1-40, IGLV1-41, IGLV1-44, IGLV1-47, IGLV1-50, IGLV1-51, IGLV1-62, IGLV10-54, IGLV2-11, IGLV2-14, IGLV2-18, IGLV2-23, IGLV2-34, IGLV2-5, IGLV2-8, IGLV3-1, IGLV3-10, IGLV3-16,
IGLV3-19, IGLV3-21, IGLV3-22, IGLV3-25, IGLV3-27, IGLV3-9, IGLV4-3, IGLV4-60, IGLV4-69, IGLV5-37, IGLV5-45, IGLV5-48, IGLV5-52, IGLV6-57, IGLV7-43, IGLV7-46, IGLV8-61, IGLV9-49, IGLVI-56, IGLVI-63, IGLVI-70, IKBKE, IKZF1, IKZF2, IKZF3,
IL10RA, IL12A, IL16, IL17C, IL17REL, IL21R, IL24, IL26, IL4I1, IL4R, IL6, IL7, IL9R, IL9RP3, ILDR1, IMMP1LP1, INCENP, INO80, INO80B, INPP5D, INSYN2B, INTS4P1, INTS6L, INVS, IQCF1,
IQCF2, IQCF3, IRAG2, IRF5, IRF7, IRF8, ISG20, ITGA4, ITGAL, ITGB2, ITGB7, ITPKB, ITPR1, ITPR2, ITPR3, ITPRID1, ITSN2, IZUMO4, JADE2, JADE3, JCHAIN, KARS1P1, KAT2B, KATNAL2, KATNBL1P3,
KBTBD8, KCNA3, KCNA6, KCNG2, KCNH8, KCNIP2, KCNJ1, KCNJ13, KCNK12, KCNMB3, KCNN4, KCNQ5, KCNRG, KCNS1, KCNV2, KCTD4, KCTD9P5, KDM4C, KDM7A, KDM8, KHDRBS2, KHNYN, KIAA0040, KIAA0825, KIF24,
KLF12, KLF17P1, KLF2, KLF3P1, KLF4P1, KLHL11, KLHL14, KLHL15, KLHL22, KLHL6, KLRC4-KLRK1, KMO, KNOP1P2, KREMEN2, KRR1P1, KRT17P8, KRT18P31, KRT18P5, KRT18P57, KRT18P61, KRT18P63, KRT18P7, KRT19P2, KRT8P29, KRT8P33,
KRT8P34, KRT8P39, KRT8P46, KRT8P50, KRTAP16-1, KRTAP5-11, KYNUP1, KYNUP2, KYNUP3, LAGE3P1, LAMTOR3P2, LAPTM5, LARGE2, LARP1P1, LARP4P, LAT2, LAX1, LBH, LCK, LCN10, LCN8, LCP1, LDHAL6B, LDHAL6FP, LDHAP2,
LDLRAD4, LENEP, LGR6, LHB, LHPP, LHX4, LILRA4, LILRB1, LIMD2, LINC00431, LINGO3, LLPHP2, LMAN1L, LMF1, LMNB1, LNPEP, LONRF1, LPAR5, LPXN, LRBA, LRCH1, LRP5L, LRRC18, LRRC37A15P, LRRC37A17P,
LRRC37A4P, LRRC46, LRRFIP1P1, LRRK2, LTA, LTB, LTB4R2, LTV1P1, LY75, LY75-CD302, LY86, LY9, LYL1, LYPD6B, MAB21L2, MAD1L1, MAJIN, MALT1, MAP10, MAP2K4P1, MAP3K1, MAP3K14, MAP3K3, MAP3K7CL, MAP3K8,
MAP4K1, MAPK6P3, MAPK8IP3, MARCHF1, MARCHF3, MARCKSL1P1, MARK2P4, MARK2P8, MARK3P1, MARS2, MASP2, MATN1, MBNL1, MBNL3, MCCD1, MCCD1P2, MCM5, MCOLN2, MCTP2, MDM4, MED26, MED28P3, MED28P7, MEF2B, MEF2C,
MEGF11, METTL15P1, METTL21AP1, METTL25, MEX3C, MFSD1P1, MGAT3, MGAT5, MICAL3, MICB, MILR1, MIX23P1, MKNK2, MKRN5P, MMP11, MOB3C, MORF4L1P4, MORF4L1P5, MPEG1, MRM1, MROH9, MRPL2P1, MRPL35P3, MRPL37P1, MRPL53P1,
MRPL57P3, MRPL57P8, MRPS18AP1, MRPS31P4, MRPS33P2, MRPS6P2, MS4A1, MS4A14, MSH4, MTCO1P11, MTCO1P31, MTCO2P11, MTCO2P33, MTCO3P11, MTCO3P29, MTCO3P44, MTCYBP3, MTCYBP32, MTHFD1P1, MTMR1, MTMR8, MTND1P11, MTND1P9, MTND4P14, MTND4P15,
MTND4P19, MTND4P34, MTND4P9, MTND5P14, MTND5P15, MTND5P26, MTND5P5, MTND6P5, MTRNR2L1, MTRNR2L10, MTRNR2L11, MTRNR2L12, MTRNR2L6, MTRNR2L7, MTRNR2L8, MUC16, MYBL1, MYBL2, MYBPC2, MYL6BP1, MYLIP, MYO1E, MYO1G, MYO7B, MYOT,
MZB1, MZT1P1, N4BP3, NANOGP5, NAP1L4P1, NAPSA, NAPSB, NBEAL2, NBPF13P, NCF1, NCF1B, NCF1C, NCF2, NCF4, NCKAP1L, NCR3, NDUFA3P1, NDUFA3P2, NDUFA8P1, NDUFAF4P4, NDUFB4P1, NDUFB4P10, NDUFB4P2, NDUFB4P6, NDUFB5P1,
NDUFB5P2, NEIL1, NEK6, NEMP2, NENFP1, NETO1, NEURL4, NFATC1, NFATC2, NFKB2, NFKBIE, NHLRC4, NIBAN3, NIN, NIP7P3, NIPAL4, NKAPP1, NKX6-3, NLK, NLRC3, NLRC5, NLRP14, NLRP4, NME9, NOD1,
NONOP2, NOP9, NPAP1P4, NPHP3-ACAD11, NPIPB9, NPM1P25, NPM1P26, NPM1P37, NPY6RP, NRADDP, NRBF2P5, NRIP2, NRL, NRSN1, NSFP1, NT5C1B, NTAN1P2, NTN3, NUDT13, NUDT18, NUDT19P4, NUGGC, NUP210, NUP210L, NUTM2A,
NUTM2B, NUTM2D, NUTM2E, NUTM2G, OACYLP, OAS2, OFD1P17, OLA1P1, OLFM5P, OR10A4, OR10A5, OR10AD1, OR13A1, OR13D1, OR13D3P, OR1F12P, OR1K1, OR1L4, OR1X5P, OR2A1, OR2A4, OR2A42, OR2AE1, OR2AK2, OR2B8,
OR2C1, OR2D2, OR2D3, OR2L1P, OR2L2, OR2L3, OR2L5, OR2L6P, OR2L8, OR2L9P, OR2T3, OR2X1P, OR52B5P, OR52B6, OR52H1, OR52H2P, OR52I1, OR52I2, OR52N4, OR52P1, OR52T1P, OR52U1P, OR52V1P, OR55B1P, OR56B1,
OR5B21, OR5C1, OR6A2, OR6L1P, OR6L2P, OR7A5, OR7E100P, OR7E126P, OR7E128P, OR7E38P, OR7E41P, OR7E59P, OR7E7P, OR7M1P, ORM2, ORMDL3, OSBPL10, OSBPL7, OTUB2, OTUD1, OTUD4P1, OTULIN, OVOL3, OXNAD1, P2RX1,
P2RX5, P2RY10, P2RY12, P2RY14, P2RY8, PA2G4P4, PABPC1P1, PABPC1P7, PAG1, PAIP1P1, PALD1, PALM2AKAP2, PAOX, PARGP1, PARM1, PARP10, PARP14, PARP15, PARVG, PASK, PATE4, PATL2, PAWRP1, PAX5, PCDHGA11,
PCDHGA4, PCDHGA7, PCDHGB1, PCDHGB2, PCDHGB3, PCDHGB5, PCDHGB9P, PCED1B, PCNPP1, PCNPP5, PCP2, PDCL3P4, PDCL3P5, PDE4B, PDE6C, PDE7A, PDHA1P1, PDK3, PDLIM1P1, PDPK2P, PDSS1P1, PDZD9, PDZK1P1, PEBP1P3, PFN1P2,
PFN1P4, PFN1P6, PFN1P8, PGAM1P10, PGAM1P11, PGAM1P6, PGAM1P7, PHACTR2P1, PHB1P12, PHB1P13, PHB1P19, PHB1P2, PHB1P5, PHB1P6, PHB1P9, PHF8, PHKA1P1, PHKG1P2, PHOSPHO1, PIGFP2, PIGHP1, PIK3AP1, PIK3C2B, PIK3CD, PIK3CG,
PIK3IP1, PIK3R5, PIKFYVE, PIP5K1B, PIP5K1P1, PKD1L1, PKD1P1, PKDREJ, PKHD1L1, PLA2G6, PLCB2, PLCG2, PLCH2, PLCL2, PLCXD2, PLD4, PLEK, PLEKHA2, PLEKHA3P1, PLEKHF2, PLEKHG1, PLEKHG7, PLET1, PLLP, PM20D1,
PMS2P3, PNOC, PNPLA7, POC1B-GALNT4, POF1B, POGLUT2P1, POLA1, POLHP1, POLR2CP1, POLR2J2, POLR3DP1, POM121L6P, POMC, POU2AF1, POU2AF3, POU2F2, POU4F1, POU5F1P4, POU5F1P5, PP2D1, PPEF2, PPFIBP2, PPIAP10, PPIHP1, PPM1M,
PPP1R14BP5, PPP1R16B, PPP1R1AP1, PPP1R26P1, PPP1R9B, PPP3CC, PPP4R1L, PRAMENP, PRB1, PRB2, PRB3, PRB4, PRCD, PRDM15, PRDM9, PRDX2P1, PRDX2P3, PRDX3P1, PRELID1P3, PRELID3BP11, PRH2, PRKCB, PRKCE, PRMT1P1, PROB1,
PROX2, PRPS1P2, PRR13P1, PRR25, PRR7, PSD4, PSMA8, PSMD10P1, PSTPIP1, PTBP1P, PTCH2, PTGER4, PTK2B, PTP4A1P3, PTPDC1, PTPN20, PTPN22, PTPN2P1, PTPN2P2, PTPN6, PTPRC, PTPRCAP, PTTG1P1, PTTG2, PVRIG,
PXDNL, PXK, PZP, QRSL1P3, QSOX2, RAB11FIP1P1, RAB30, RAB39A, RAB39B, RAB5CP1, RAB5CP2, RABEP2, RAD17P2, RAD1P2, RAD23BP1, RAD51AP1P1, RAD51B, RAF1P1, RALGAPA1P1, RALGPS2, RAPGEF1, RAPGEF5, RAPGEF6, RARB, RASAL3,
RASGRP1, RASGRP2, RASGRP3, RASL11A, RASSF2, RASSF5, RBBP4P2, RBBP8P1, RBM14-RBM4, RBM15, RBM22P4, RBM38, RBPMS2P1, RBPMSLP, RCSD1, REC114, REL, RELB, RELCH, RELL2, RELT, RESF1, RFTN1, RFX5, RGPD2,
RGS1, RGS13, RGS17P1, RGS19, RHBDD1, RHOBTB2, RHOH, RIC1, RIMBP3, RIMBP3B, RIMBP3C, RIMKLBP1, RIMKLBP2, RIPK3, RLIMP1, RNASE6, RNF103-CHMP3, RNF113B, RNF152P1, RNF169, RNF32, RNGTT, ROPN1B, RPA4, RPEP3,
RPEP4, RPL12P11, RPL12P25, RPL12P29, RPL12P9, RPL13AP6, RPL13P4, RPL18AP2, RPL18P10, RPL21P32, RPL21P65, RPL23AP1, RPL23AP11, RPL23AP23, RPL23AP30, RPL23AP50, RPL23AP51, RPL23AP64, RPL23AP67, RPL23AP70, RPL23AP72, RPL27P12, RPL29P11, RPL29P14, RPL30P2,
RPL31P20, RPL32P1, RPL34P17, RPL34P22, RPL35AP23, RPL35P3, RPL36AP15, RPL36AP48, RPL38P3, RPL4P6, RPL7AP10, RPL7AP15, RPL7AP2, RPL7AP65, RPL7L1P10, RPL7P17, RPL7P21, RPL7P25, RPL7P42, RPL7P52, RPL9P30, RPS10P14, RPS10P16, RPS11, RPS12P27,
RPS12P31, RPS15AP12, RPS16P5, RPS17P13, RPS20P15, RPS20P4, RPS21P4, RPS23P6, RPS24P12, RPS24P17, RPS27P16, RPS29P22, RPS2P39, RPS2P41, RPS2P44, RPS3AP2, RPS3P2, RPS3P7, RPS4XP3, RPS6KA1, RPS6P16, RPS6P2, RPS7P7, RPSAP16, RPSAP6,
RRAS2, RRN3P2, RTEL1-TNFRSF6B, RTEL1P1, RTN4IP1, RTTN, RUNX3, RXFP4, RYKP1, S100Z, S1PR4, SACK1A, SAMD11P1, SAMD9, SAMD9L, SAMSN1, SAPCD2P3, SASH3, SBF1, SCAND3P1, SCFD2, SCGB2B3P, SCIMP, SCN4A, SDHAP2,
SDHAP3, SDHCP3, SDHDP2, SDR42E2, SEBOX, SEC13P1, SEC14L1P1, SEL1L3, SEMA4A, SEMA7A, SENP3-EIF4A1, SEPTIN1, SEPTIN14P12, SEPTIN7P1, SEPTIN7P6, SERPINA9, SERPIND1, SERPINE3, SETBP1, SETP10, SETP11, SETP17, SETP21, SETP5, SETP9,
SETX, SF3A3P1, SFR1P1, SGPP1, SH2B2, SH2D3C, SH3GL1P1, SH3GL1P2, SH3TC1, SHISA8, SHISAL2A, SHLD2P2, SHMT1P1, SIAH2, SIDT1, SIGLEC14, SIGLEC5, SIGLEC6, SIPA1, SIPA1L3, SIT1, SKAP1, SLA, SLAIN1, SLAMF1,
SLAMF6, SLC10A1, SLC10A7, SLC12A3, SLC15A2, SLC15A3, SLC16A11, SLC16A13, SLC16A6, SLC16A6P1, SLC17A9, SLC22A20P, SLC23A1, SLC25A14P1, SLC25A2, SLC25A39P1, SLC25A47P1, SLC26A1, SLC2A3P1, SLC2A3P4, SLC2A5, SLC34A3, SLC35E1P1, SLC35G6, SLC37A1,
SLC38A11, SLC46A3, SLC5A10, SLC68A2P, SLC6A16, SLC7A5P1, SLC9A7, SLC9A8, SLC9A9, SLC9C1, SLFN14, SLFNL1, SMAP2, SMARCD2, SMARCE1P1, SMCHD1, SMCR8, SMG1P1, SMG1P2, SMG1P3, SMG1P4, SMG1P5, SMG1P6, SMG1P7, SMIM35,
SMPD2, SMTNL1, SMURF2P1, SNED1, SNRPCP19, SNRPEP9, SNRPGP12, SNRPGP18, SNRPGP4, SNX18P12, SNX18P1Y, SNX18P2, SNX18P25, SNX18P9, SNX20, SNX22, SNX25, SNX29, SNX29P1, SNX29P2, SNX32, SOCS1, SORL1, SOWAHD, SOX30,
SP110, SP140, SP140L, SP7, SPAG1, SPDYE6, SPI1, SPIB, SPOCK2, SPOPL, SPTLC1P1, SRMP2, SRP68P1, SRP72P2, SSH2, SSXP10, ST14, ST3GAL1P1, ST6GAL1, ST6GALNAC4, ST6GALNAC4P1, ST8SIA4, STAG3, STAP1, STARD5,
STAT5A, STEAP1B, STIM2, STK16, STK17A, STK17B, STMN1P1, STRBP, STX11, STX16-NPEPL1, STX7, SUCLG2P4, SULT1C5P, SUMO2P14, SUMO2P19, SUMO2P8, SUMO4, SUPT4H1P1, SUSD3, SWAP70, SYBU, SYK, SYN3, SYNE2, SYNE3,
SYTL3, TAC4, TACR1, TACR2, TAF4B, TAF9BP1, TAGAP, TAGLN2P1, TAPBPL, TAS1R3, TAS2R12P, TAS2R13, TAS2R14, TAS2R15P, TAS2R19, TAS2R20, TAS2R3, TAS2R30, TAS2R31, TAS2R42, TAS2R43, TAS2R46, TAS2R50, TAS2R63P, TAS2R64P,
TASOR2, TATDN1P1, TATDN2P2, TBC1D10C, TBC1D22A, TBC1D26, TBC1D27P, TBC1D29P, TBC1D3P5, TBCAP3, TBXT, TCEA1P2, TCF19, TCF3P1, TCF4, TCIRG1, TCL1A, TCL1B, TCP11L2, TDRD15, TDRD7, TEC, TENT5C, TEP1, TEPSIN,
TERT, TESK2, TEX21P, TEX22, TEX35, TEX38, TEX9, TFEB, TFEC, TGFBR2, TGIF2P1, TGM4, THAP12P7, TICAM2, TIFA, TIGD7, TIGIT, TIMM9P1, TIMM9P2, TLR1, TLR10, TLR6, TLR7, TLR9, TMC3,
TMC6, TMC8, TMCO4, TMED8, TMEM102, TMEM107, TMEM131L, TMEM14EP, TMEM154, TMEM156, TMEM163, TMEM243, TMEM62, TMEM86B, TMPPE, TMPRSS11CP, TMPRSS11D, TMX2P1, TNF, TNFRSF10A, TNFRSF13B, TNFRSF13C, TNFRSF14, TNFRSF17, TNFSF4,
TNFSF8, TNP2, TNPO1P1, TNRC18P1, TOE1, TOP3B, TP53INP1, TP53TG5, TP63, TP73, TPM3P7, TPMTP2, TPRKBP2, TPST2P1, TPT1P10, TPTE2P5, TRAF1, TRAF3, TRAF3IP3, TRAF4, TRAF5, TRAJ10, TRAJ11, TRAJ12, TRAJ18,
TRAJ19, TRAJ7, TRANK1, TRAPPC10, TRAPPC9, TREML2, TRHR, TRIM17, TRIM34, TRIM60P18, TRIM62, TRMO, TRPC5, TRPM5, TRPV2, TSEN15P2, TSGA10, TSHR, TSNAX-DISC1, TSPAN33, TSPO2, TSPYL6, TSSK4, TTC12, TTC13,
TTC21A, TTC24, TTC34, TTC41P, TTC7A, TTC9, TTN, TUBA3D, TUBA4B, TUBB1, TUBB4BP2, TUBB8P1, TUBG1P, TVP23CP1, TXLNB, TYRO3P, UBA52P8, UBA7, UBE2CP1, UBE2FP3, UBE2V2P4, UBL5P4, UCP3, UFSP1, UGT2B17,
UHRF2, UHRF2P1, ULK4, UMODL1, UNC93B1, UPF3AP3, UPK3BP1, UPP2, UQCRBP1, URB2, USF1P1, USP17L7, USP6NL, UTRN, UTS2B, UVRAG, VAMP1, VAV1, VAV2, VAV3, VCPIP1, VENTXP6, VILL, VN1R42P, VN1R80P,
VN1R83P, VN1R84P, VNN2, VPREB1, VPREB3, VPS13C, VPS13D, VWA8, WARS1P1, WAS, WASH5P, WASHC2FP, WDFY4, WDR27, WDR38, WDR5B, WDR74, WDR81, WDR88, WNT10A, WNT16, WNT6, WNT8B, WWC3, XBP1P1,
XKR6, XKRX, XYLT1, YBX1P3, YBX1P4, YBX1P8, YES1P1, YRDCP1, YRDCP2, YTHDF1P1, YWHAQP6, YY1P1, ZAP70, ZBED10P, ZBED2, ZBED6, ZBP1, ZBTB12BP, ZBTB14, ZBTB22, ZBTB24, ZBTB32, ZBTB39, ZBTB5, ZBTB8OSP1,
ZC2HC1B, ZC3H12A, ZC3H12D, ZCCHC18, ZCCHC7, ZCWPW1, ZDHHC23, ZDHHC4P1, ZFAND4, ZFAT, ZFP69, ZFP91-CNTF, ZHX2, ZKSCAN4, ZMYND19P1, ZNF101P2, ZNF107, ZNF132, ZNF137P, ZNF141, ZNF17, ZNF182, ZNF236, ZNF256, ZNF267,
ZNF287, ZNF296, ZNF304, ZNF316, ZNF318, ZNF324, ZNF324B, ZNF33BP1, ZNF354B, ZNF367, ZNF407, ZNF41, ZNF416, ZNF418, ZNF439, ZNF441, ZNF446, ZNF460, ZNF484, ZNF485, ZNF510, ZNF543, ZNF572, ZNF586, ZNF587P1,
ZNF594, ZNF608, ZNF646, ZNF653, ZNF658B, ZNF671, ZNF678, ZNF699, ZNF709, ZNF717, ZNF727, ZNF736, ZNF737, ZNF740, ZNF75BP, ZNF75D, ZNF767P, ZNF775, ZNF782, ZNF79, ZNF792, ZNF80, ZNF804A, ZNF805, ZNF81,
ZNF821, ZNF831, ZNF837, ZNF845, ZNF852, ZNF860, ZNF90P1, ZNF92, ZNRF2, ZPBP, ZPBP2, ZSCAN16, ZSWIM3, ZXDA, ZXDB, ZXDC
